intersegmental artery
Danio rerio, ZFIN single-gene phenotypes, by affected structure or process

Arteries that connect the dorsal aorta and the dorsal longitudinal anastomotic vessel. They run along the vertical myotomal boundaries.  At early stages these vessels don't have venous or arterial markers.  They form from the primary sprouts from the dorsal aorta.

Identifier: ZFA:0001061
Synonyms: intersegmental arteries
Parent terms: is a artery; is a intersegmental vessel
Aspect: zebrafish anatomy

Genes whose perturbation gives this phenotype (23):
- cad (carbamoyl-phosphate synthetase 2, aspartate transcarbamylase, and dihydroorotase): (increased branchiness) cad<hu10125/hu10125>; hu5333Tg ZDB-PUB-141009-4; (increased branchiness) cad<hu10125/hu10125>; cad<hi2694Tg/hi2694Tg> ZDB-PUB-141009-4
- dll4 (delta like canonical Notch ligand 4): (increased branchiness) y1Tg + MO4-dll4 ZDB-PUB-170115-4; (blood vessel endothelial cell increased amount) y7Tg + MO1-dll4 ZDB-PUB-070212-10; (decreased amount) dll4<j16e1/j16e1> ZDB-PUB-140513-406; 5 more
- e2f7 (E2F transcription factor 7): (branching involved in blood vessel morphogenesis decreased process quality) s843Tg + MO1-e2f7 ZDB-PUB-120822-27; (malformed) s843Tg + MO1-e2f7 ZDB-PUB-120822-27
- e2f8 (E2F transcription factor 8): (branching involved in blood vessel morphogenesis decreased process quality) s843Tg + MO1-e2f8 ZDB-PUB-120822-27; (malformed) s843Tg + MO1-e2f8 ZDB-PUB-120822-27
- enox1 (ecto-NOX disulfide-thiol exchanger 1): (absent) zf531Tg + MO1-enox1 + MO2-enox1 ZDB-PUB-140101-37; (absent) y1Tg + MO1-enox1 + MO2-enox1 ZDB-PUB-140101-37
- enpp2 (ectonucleotide pyrophosphatase/phosphodiesterase 2): (attached to intersegmental artery) y1Tg + MO1-enpp2 (AB) ZDB-PUB-111024-4; (decreased length) y1Tg + MO1-enpp2 (AB) ZDB-PUB-111024-4; (attached to intersegmental vessel) y1Tg + MO1-enpp2 (AB) ZDB-PUB-111024-4; 2 more
- ephb4a (eph receptor B4a): (decreased amount) y1Tg + MO2-ephb4a ZDB-PUB-140520-6; (decreased amount) y1Tg + MO3-ephb4a ZDB-PUB-140520-6
- flt1 (fms related receptor tyrosine kinase 1): (endothelial cell increased amount) flt1<ka601/ka601>; y7Tg ZDB-PUB-170111-3; (increased branchiness) y1Tg + MO3-flt1 ZDB-PUB-170115-4; (blood vessel endothelial cell increased area) WT + MO3-flt1 ZDB-PUB-201023-4; 1 more
- flt4 (fms related receptor tyrosine kinase 4): (increased amount) flt4<um200/um200> ZDB-PUB-160914-3; (increased amount) flt4<um131/um131> ZDB-PUB-160914-3; (blood vessel endothelial cell decreased amount) y7Tg + MO1-flt4 ZDB-PUB-070212-10
- grb2b (growth factor receptor bound protein 2b): (increased amount) grb2b<hu6987/hu6987>; hu5333Tg; hu7135Tg ZDB-PUB-210309-4; (decreased amount) grb2b<mu404/+>; hu5333Tg; hu7135Tg ZDB-PUB-210309-4; (increased amount) grb2b<mu404/mu404>; hu5333Tg; hu7135Tg ZDB-PUB-210309-4
- isl2a (ISL LIM homeobox 2a): (blood vessel endothelial cell decreased amount) y7Tg + MO4-isl2a + MO5-isl2a ZDB-PUB-170809-12; (sprouting angiogenesis decreased process quality) y7Tg + MO4-isl2a + MO5-isl2a ZDB-PUB-170809-12; (blood vessel endothelial cell decreased amount) isl2a<ca20/ca20>; y7Tg ZDB-PUB-170809-12; 2 more
- kdrl (kinase insert domain receptor like): (decreased length) kdrl<um19/um19>; y1Tg ZDB-PUB-090310-21; (decreased length) kdrl<um6/um6>; y1Tg ZDB-PUB-090310-21; (decreased length) kdrl<y17/y17>; y1Tg ZDB-PUB-090310-21
- krit1 (KRIT1 ankyrin repeat containing): (unlumenized) krit1<ty219c/ty219c>; y1Tg (AB) ZDB-PUB-101018-2
- lpar1 (lysophosphatidic acid receptor 1): (decreased length) y1Tg + MO1-lpar1 (AB) ZDB-PUB-111024-4
- notch1b (notch receptor 1b): (decreased amount) notch1b<zf2046/zf2046>; hu4624Tg; nz101Tg + MO2-notch1b ZDB-PUB-170618-20; (decreased amount) WT + MO6-notch1b ZDB-PUB-140513-406
- plcg1 (phospholipase C, gamma 1): (decreased length) plcg1<y16/y16>; y1Tg ZDB-PUB-090310-21
- plxnd1 (plexin D1): (increased branchiness) plxnd1<fov01b/fov01b>; y1Tg ZDB-PUB-110914-4
- rasa1a (RAS p21 protein activator (GTPase activating protein) 1a): (decreased amount) y1Tg + MO1-rasa1a ZDB-PUB-140520-6
- svep1 (sushi, von Willebrand factor type A, EGF and pentraxin domain containing 1): (increased amount) svep1<hu4767/hu4767>; hu5333Tg; y1Tg ZDB-PUB-170210-6
- trioa (trio Rho guanine nucleotide exchange factor a): (blood vessel endothelial cell decreased area) mu240Tg + MO1-trioa ZDB-PUB-201023-4
- vegfaa (vascular endothelial growth factor Aa): (branching involved in blood vessel morphogenesis decreased process quality) s843Tg + MO1-vegfaa ZDB-PUB-120822-27; (malformed) s843Tg + MO1-vegfaa ZDB-PUB-120822-27
- vegfc (vascular endothelial growth factor c): (increased amount) vegfc<um18/um18> ZDB-PUB-160914-3; (increased amount) vegfc<um18/um18>; y1Tg/y1Tg ZDB-PUB-130322-28
- yjefn3 (YjeF N-terminal domain containing 3): (sprouting angiogenesis disrupted) y1Tg + MO1-yjefn3 ZDB-PUB-130708-22; (sprouting angiogenesis disrupted) y1Tg + MO2-yjefn3 ZDB-PUB-130708-22
